Structure: OLLshR
Species: Caenorhabditis elegans
Database: WormBase anatomy annotations
Description: Lateral outer labial sheath
Identifier: WBbt:0004442
Parent terms: is a OL sheath cell; part of anterior ganglion (post); part of OL lateral right sensillum

Genes expressed here (4):
- inx-13 (Innexin): WBPaper00034741 | enriched, WBPaper00061340
- pdfr-1 (Calcitonin receptor-like protein 1): WBPaper00041718
- itx-1 (InTestinal NeureXin-like): WBPaper00037763
- ptr-10 (SSD domain-containing protein): WBPaper00031917 | enriched, WBPaper00061340

Genes expressed here: enriched, WBPaper00061340 (296):
K09H11.9 zig-8 ugt-55 Y54G2A.26 ttr-26 R09A8.5 W03G11.4 F55D12.1 sru-27 phlp-2 nhr-49 lpr-4 nex-3 nhr-23 madf-1 K11G9.5 mfb-1 dhsl-4 F54C8.6 hil-7 lipl-6 F47H4.2 ddo-3 F46G11.2 C11H1.7
suox-1 hhat-2 C08G9.2 gst-35 ZK563.2 twk-16 Y38A10A.11 lgl-1 C54F6.12 ttr-51 H05C05.4 mnr-1 let-653 ttr-18 ttr-15 K02E10.6 C01F1.5 wrk-1 mam-8 dyf-4 C01C10.2 ZC84.7 T07F12.1 exc-12 M03F8.5
C30F12.5 slt-1 hum-2 nlp-57 C11H1.9 Y71F9AL.10 frl-1 sra-32 lgc-33 C09F5.1 sdz-33 M03E7.2 C49C8.8 F10E9.12 ifa-4 F26D11.1 cyp-33A1 Y57E12AR.1 C49C3.15 F22B7.1 Y32G9B.1 pqn-35 ZK131.11 atgp-2 K02G10.5
ZK470.14 mom-1 fem-3 F59B2.14 ZK546.2 T02B11.6 kup-1 kri-1 R08A2.5 C25E10.5 nas-13 clp-7 srlf-31 sel-7 cutl-28 pugs-4 C02F12.8 his-48 ifb-1 ceh-31 nhr-55 fln-2 fmo-4 bed-3 dap-1
col-98 trpa-2 lgc-27 nlp-16 exc-1 aqp-2 F11E6.8 gmap-2 mup-4 ltd-1 F13E9.11 C09F12.2 lact-2 F53B3.3 Y40B10A.9 gpx-5 ZC412.5 C43D7.4 spp-19 npr-36 fbxo-11.2 mex-3 magu-2 srd-54 gcy-22
lron-14 Y34B4A.4 dma-1 faah-4 nhr-91 clc-5 hot-6 col-9 C45E5.1 mab-31 hgap-2 spig-1 T23F2.3 best-13 pqn-83 F58E6.11 F13H10.6 fox-1 F20G2.3 D2030.12 ttr-31 nhr-126 C04A11.1 mca-2 ZC449.5
kcc-3 nhr-61 ifa-1 hsp-43 T19D12.6 hrg-1 T04C12.8 T19C3.4 atf-8 srg-23 F16F9.4 cyp-29A2 F33G12.6 srj-38 txt-17 F09C6.11 ptr-22 R03A10.5 srx-74 egl-38 lfi-1 nhr-56 W09G12.10 ZK688.7 ttr-43
W06A11.1 oac-46 col-177 R01H10.4 cutl-24 bug-1 hhat-1 pros-1 cdh-3 F54D12.2 dhs-3 F59F5.7 C26B9.6 C54G4.7 Y20F4.4 inx-12 F14D7.2 T03D8.6 pac-1 scly-1 R11G1.2 F26F12.3 clp-10 ZK1128.7 clc-8
vet-2 zfh-2 ztf-1 snf-3 perm-5 T13C2.2 C09B8.8 clc-2 T27E9.6 str-169 T25B9.12 cyld-1 T01C8.2 fbxb-36 che-14 F57G12.2 Y38H6A.5 Y69H2.3 axl-1 let-4 grl-1 C38C3.6 exc-7 magi-1 gmeb-3
acl-11 C01B10.11 moc-6 nhr-58 C03G6.17 blmp-1 ptr-15 zmp-5 fbxb-24 T10B5.10 obr-2 par-3 ZC449.4 sdz-6 F52C9.5 K12G11.6 tth-1 cepr-104.2 dis-3 BE10.4 F32A5.4 syx-2 C06E4.2 R05G6.10 F08G12.11
gst-28 nhr-183 phaf-1 C26B9.3 C17G1.5 ZK856.7 T23B3.2 lpr-1 srx-18 flcn-1 C07A9.12 dbd-14 gst-5 nhr-221 W07G4.8 gst-10 lpr-6 T04C12.11 F53E4.2 flp-15 cutl-21 Y22D7AL.6 F35H8.2 Y54G2A.11 ZK896.5
F44D12.6 lpr-3 ZC412.10 fbxb-2 gly-3 M05B5.3 Y12A6A.1 gegf-1 fmo-2 swt-2 marc-4 srx-76 uig-1 T05A7.7 srlf-1 Y110A2AL.4 aff-1 rdy-2 gst-21 inx-5 C23H3.2
